Organism: Mus musculus
Source: UniBind robust binding sites (part 4 of 8)
Method: ChIP-seq peaks with a well-placed motif match, within 1000 bases of a transcription start site; from most of the collection's experiments

Genes with a site, most supported first, continued:
Lrrc51, Il18bp, Rrm1, Trim30d, Gvin1, 1600010M07Rik, Sbf2, B430319F04Rik, Tead1, ENSMUSG00000085945, Mettl9, ENSMUSG00000053358, ENSMUSG00000108382, Itgal, Zfp768, Fbxl19, Orai3, Eef1akmt2, 9430038I01Rik, Rpl21-ps13, Mir7686, Mir202, Urah, Syt8, Mrpl23,
Tnfrsf22, Gm44776, Trappc5, Gm45231, Gm44784, 4931415C17Rik, Atp11a, Gm7669, Lsm1, Bag4, Kcnu1, Rab11fip1, Tti2, Snord13, Wrn, Purg, Gm9951, Mtus1, Asah1, Gm19170, Ano8, Rbmxl1, ENSMUSG00000097174, Rnf150, Gm45449,
Scoc, Il27ra, Trmt1, ENSMUSG00000003812, Junb, Chd9, ENSMUSG00000109669, Gm45774, Tradd, Tmem208, Fbxl9, Gm45752, Zfhx3, Exosc6, Tmem170, Syce1l, Plcg2, Gm15684, Slc7a5, ENSMUSG00000074052, Mvd, Gm10720, Mmp7, 1700012B09Rik, Gm25791,
ENSMUSG00000106649, Tmed1, Carm1, Ccdc159, Tmem205, Pate1, Robo3, Gm48129, ENSMUSG00000110981, Rps25, Trappc4, Nxpe4, Gm5617, Rbm7, Ttc12, Tex12, Gm47957, Cib2, Etfa, Hmg20a, Sin3a, Gm5122, ENSMUSG00000111147, ENSMUSG00000074256, Glce,
ENSMUSG00000111232, 2300009A05Rik, Adam10, Zfp280d, Gm27253, Gm37307, A330041J22Rik, Gm47410, ENSMUSG00000100522, Armc8, Ppp2r3a, Rbm5, Inka1, Gm37401, ENSMUSG00000025646, Exog, 4930516B21Rik, ENSMUSG00000111498, ENSMUSG00000111533, Gm47095, Gm26797, Gm47136, Med14, Gm14634, Gm14636,
Zdhhc9, Gpr119, ENSMUSG00000058932, ENSMUSG00000105367, Mamld1, Haus7, Bcap31, Abcd1, Arhgap4, Flna, Gab3, Tasl, Pola1, Stard8, Atrx, Cysltr1, Slc25a53, Alg13, Sat1, Pdha1, Cdkl5, Ap1s2, Tlr8, Tcea1, Sgk3,
Stau2, Fam168b, Gm37909, Sema4c, Tmem131, Il1rl2, Gm37863, Abi2, Gm11576, Lancl1, ENSMUSG00000094050, Rnf25, Stk36, Dnpep, ENSMUSG00000102721, Trpm8, Gm7967, Serpinb10, Gm29454, Mdm4, Snrpe, Lgr6, ENSMUSG00000104509, BC034090, Gm36975,
Gm37529, Klhl20, Kifap3, Gm18407, Tomm40l, Adamts4, Pfdn2, Nit1, ENSMUSG00000059058, Cdc42bpa, Mtarc1, Lyplal1, Gm37134, Smyd2, Angel2, Nenf, Gm26879, Traf5, Traf3ip3, Mir29c, Gm48743, ENSMUSG00000112146, Gm37299, Gm26581, Marcks,
Slc16a10, Mtres1, Prep, Lims1, Srgn, Kifbp, ENSMUSG00000105203, Cisd1, Prmt2, Aire, ENSMUSG00000112842, ENSMUSG00000055704, Kiss1r, R3hdm4, Stk11, ENSMUSG00000104429, Nmrk2, Uqcc6, 1810014B01Rik, Actr6, Usp44, Gm8633, Gm34574, Gm48884, Dyrk2,
Gns, Gm47839, Ctdsp2, Os9, ENSMUSG00000111947, Suox, Gm11956, Gas2l1, Zpbp, Ugp2, Gm12043, ENSMUSG00000093168, B3gnt2, ENSMUSG00000085665, Fancl, Pnpt1, Ccdc88a, Erlec1, Chac2, Spdl1, Mat2b, 9930111J21Rik1, Tbc1d9b, Gm26542, Nhp2,
Rmnd5b, Cdc42se2, Gm12250, Trim11, 2310058D17Rik, Flii, Grap, ENSMUSG00000087058, Nlgn2, Tmem256, 2810408A11Rik, Neurl4, Gm12311, Pelp1, Ankfy1, Coro6, Phf12, Fam222b, Spag5, AU040972, Tefm, Myo1d, Slfn8, Synrg, ENSMUSG00000099291,
ENSMUSG00000104856, Rsad1, Tbkbp1, Gm11592, ENSMUSG00000085586, ENSMUSG00000093004, Msl1, Nkiras2, Ubtf, Rundc3a, Plekhm1, Cdc27, Myl4, Map3k3, Helz, ENSMUSG00000059706, Kcnj2, Cd300e, Dnah17, Actg1, Mir6935, Oxld1, Ccdc137, Myadml2, Myadml2os,
Aspscr1, Hmga1b, Fn3k, Asxl2, 1110002L01Rik, Efr3b, Ubxn2a, Wdr35, Gm48558, Eipr1, ENSMUSG00000092931, Sptssa, ENSMUSG00000096349, Ppp2r3c, Gm22973, Trappc6b, Frmd6, ENSMUSG00000113900, Fut8, Gphn, Gm48226, Gm48242, Zfyve1, Gm46369, Tmed10,
Gm47819, ENSMUSG00000113940, Tgfb3, Gm48008, 4732487G21Rik, Gstz1, Pomt2, Tshr, 1700064M15Rik, Gm48771, Trip11, ENSMUSG00000093579, Lgmn, Bdkrb2, Ccnk, Setd3, Gm26912, Ankrd9, Mark3, 2810029C07Rik, ENSMUSG00000094787, ENSMUSG00000104593, Gm47514, Gm48374, Mtr,
Arid4b, Psma2, Mrpl32, Mplkip, Prss16, H3c7, H2bc9, H2bc7, H2ac7, ENSMUSG00000105924, H3c3, H2bc3, H2ac5-ps, Fam50b, ENSMUSG00000114828, Jarid2, 4833439L19Rik, Rab24, Mxd3, Grk6, Tifab, Klhl3, Rmi1, Fancc, Zfp708,
ENSMUSG00000112964, ENSMUSG00000077337, Gm31219, Slf1, 2210408I21Rik, ENSMUSG00000089827, Poc5, Gcnt4, ENSMUSG00000114282, Smn1, Arl15, Nudt13, Il17rb, Chdh, Gm28651, Gm17173, Gm15765, Gm49302, Ear14, Slc7a7, Haus4, Psmb5, Ngdn, Ap1g2, Psme1,
Sdr39u1, Gzmb, Ift88, Cab39l, Setdb2, 1700109G14Rik, Kif13b, Dpysl2, Gm5464, ENSMUSG00000080432, Dock5, Lgi3, Reep4, Gm49165, Lrch1, Lrrc63, Kctd4, Naa16, Klf5, Obi1, 9330188P03Rik, Tm9sf2, ENSMUSG00000085615, Clybl, Rpl37,
Drosha, 6030458C11Rik, Gm38341, ENSMUSG00000115641, Spag1, Rnf19a, Gm26766, Gm35019, ENSMUSG00000115249, Ubr5, Eif3e, Fbxo32, Zfp572, Ndrg1, St3gal1, Trappc9, Ptp4a3, Exosc4, Myh9, Foxred2, Gm26329, Lgals1, Pdgfb, Gm49435, Mcat,
ENSMUSG00000115925, Abcd2, Prickle1, ENSMUSG00000116237, Spmip11, Slc11a2, Eif4b, Rarg, Pfdn5, Gm37322, ENSMUSG00000005983, Ift38, ENSMUSG00000103481, Adcy9, Rogdi, Pmm2, Tmem186, Gm18334, Gm18335, Slc25a1, Eif2b5, Fetub, St6gal1, Bex6, Rnf168,
Lmln, Snx4, Parp9, Rabl3, Gtf2e1, Sidt1, Boc, Mir3081, Abhd10, Cblb, Alcam, Tbc1d23, Dcbld2, ENSMUSG00000086827, Ftdc2, Gm49603, Gm22808, Mir6367, Gart, Son, Ttc3, Vps26c, Get1, Zdhhc14, Airn,
Tedc2, Traf7, Snord60, Rab26os, Ube2i, Mettl26, Itpr3, ENSMUSG00000117007, ENSMUSG00000097305, Cyp4f13, Zfp81, H2-K1, H2-DMb1, Psmb8, Bag6, ENSMUSG00000092368, H2-T22, Gm6034, Crisp3, 1700071M16Rik, Clic5, Ppp2r5d, Rftn1, Tbc1d5, Micos13,
Mllt1, Trip10, Fbxl17, Washc1, Gm9320, E330032C10Rik, Ltbp1, Rasgrp3, Crim1, ENSMUSG00000117648, ENSMUSG00000096415, Lrpprc, ENSMUSG00000095035, Mcfd2, Gm30794, ENSMUSG00000117582, Gm20939, Zeb1, ENSMUSG00000063087, ENSMUSG00000103138, Mpp7, Npc1, Gm29199, Map3k2, ENSMUSG00000089529,
ENSMUSG00000097413, Slc23a1, Ankhd1, Pcdh1, Spry4, ENSMUSG00000118257, Pggt1b, ENSMUSG00000118153, Isoc1, Ppargc1b, Sh3tc2, Gm50247, Cidea, Gm20544, ENSMUSG00000118004, Gm50209, Rpl21-ps8, Gm10524, Cpt1a, ENSMUSG00000082848, Aldh3b1, Grk2, 2010003K11Rik, Sipa1, ENSMUSG00000094281,
Wdr74, Ints5, Ganab, Asrgl1, ENSMUSG00000024658, Fads3, Gm47242, ENSMUSG00000098742, Frat1, Chuk, Bloc1s2, Lbx1, Taf5, 4833407H14Rik, Zdhhc6, Vti1a, Trub1, Gm37730, Il2ra, Gm25147, Spag6, Carlr, Nsmf, Fcna, Ubac1,
Card9, Gm13563, Med22, Rpl7a, Brd3os, Ntng2, 6530402F18Rik, Rapgef1, Dync2i2, Tbc1d13, Gm14471, Asb6, Gm13427, ENSMUSG00000050592, Zbtb34, Lhx6, ENSMUSG00000087187, ENSMUSG00000098367, Kif5c, Mmadhc, Gm13483, 1700057H21Rik, Nmi, Pla2r1, Tlk1,
Dync1i2, Fkbp7, Nr1h3, Arhgap1, Zfp408, Mir7000, Cd82, Ext2, Ttc17, Qser1, Lgr4, Srp14, Ccdc9b, Ivd, Astl, ENSMUSG00000093203, Bcl2l11, Polr1b, Gm14029, ENSMUSG00000081888, Sirpa, Pank2, Crls1, Gm14104, ENSMUSG00000085709,
Jag1, Cstdc2, Cst7, Pygb, Pdrg1, Uqcc1, Rbl1, Actr5, Prex1, ENSMUSG00000093063, Rnf114, ENSMUSG00000085949, Vapb, Gm14326, Arfgap1, Pex2, Myef2l, E2f5, Armc1, Tnik, Gpr160, Gm38357, Elf2, Maml3, Gm20750,
Ufm1, Sucnr1, Gm37193, Ppid, Rps3a1, Gm37933, Dclk2, Gm17146, Syt11, 1500004A13Rik, S100a16, ENSMUSG00000104135, Mrpl9, Oaz3, Pi4kb, H2bc21, H2ac20, Pias3, Gphr, Atp1a1, Ppm1j, Gstm3, Gm12523, Eeig2, Vav3,
Vcam1, Lrrc39, Pde5a, Tifa, Pla2g12a, Casp6, Ints12, Gstcd, Cisd2, Adh5, Ifi44l, Zzz3, Gm43400, Gm26456, Tmem68, Tgs1, Lyn, ENSMUSG00000055216, Rbm12b2, Tmem64, Ripk2, Parail, Map3k7, Slc35a1, Aqp7,
Sigmar1, Gba2, Rgp1, 1700055D18Rik, Zbtb5, ENSMUSG00000083979, Gm12529, Ptbp3, ENSMUSG00000046145, Inip, ENSMUSG00000085223, Atp6v1g1, Gm11403, Cdk5rap2, ENSMUSG00000086413, Dennd4c, Ifnb1, Wincr1, Fggy, 9530080O11Rik, ENSMUSG00000085710, Itgb3bp, Gm57839, Tal1, Atpaf1,
Gpbp1l1, Mutyh, Toe1, Eif2b3, Kif2c, St3gal3, Kdm4a, Gm12898, Ndufs5, Yrdc, 1110065P20Rik, Lsm10, Txlna, Pum1, Nr0b2, Gpatch3, Arid1a, Stmn1, ENSMUSG00000092812, Tmem50a, Gm12982, Srrm1, Pithd1, Ephb2, C1qb,
Zbtb40, Cplane2, ENSMUSG00000085395, Spen, Tmem82, Zfp933, Fbxo2, Disp3, Gm13206, Pik3cd, Eno1, Slc35e2, C1qtnf12, Gm29254, Pus7, Cdk5, Nom1, Agbl5, Slc5a6, Atraid, Tmem129, Tacc3, Nicol1, Poln, Haus3,
Gm42936, Wfs1, Jakmip1, Gm42982, Gm43177, Pi4k2b, Arap2, Ube2k, Dcun1d4, Spmap2l, Polr2b, Noa1, Pf4, Cxcl1, Gm43145, Hnrnpd, 1700016H13Rik, Klhl8, Zfp1007, ENSMUSG00000072762, Ccdc121rt3, ENSMUSG00000104576, 2900026A02Rik, ENSMUSG00000106191, Iscu,
Gm9936, Pebp1, ENSMUSG00000082365, Erp29, Tctn1, Anapc7, Gm42838, Sfswap, ENSMUSG00000104873, Nipsnap2, Chchd2, Clip2, Gm42731, Sh2b2, Gm38082, Cux1, Mospd3, Pilrb2, Gm43703, Radil, Usp42, ENSMUSG00000107387, Vps50, Asns, Glcci1,
Thsd7a, Smim30, 1110019D14Rik, Arf5, Impdh1, Gm13852, Trim24, Slc37a3, Dennd2a, Casp2, Spmip4, ENSMUSG00000085412, ENSMUSG00000108060, Vopp1, Gm38114, Suclg1, Tex261, Rab11fip5, Anxa4, Slc41a3, Tmf1, Rasgef1a, Erc1, ENSMUSG00000093409, Bid,
Aicda, Gm16557, Clec4d, Mrpl51, Ncapd2, 9330179D12Rik, Clec2d, Hebp1, Plekha5, Dennd5b, Etfbkmt, Nlrp12, Cnot3, ENSMUSG00000085039, Tmem150b, Gm24537, ENSMUSG00000109594, ENSMUSG00000087915, Slc1a5, Pnma8c, Six5, Ercc2, Nkpd1, Apoc2, Gm53033,
Bckdha, Exosc5, ENSMUSG00000084974, Hipk4, 2200002D01Rik, Zfp420, Gm44662, Gm44818, Josd2, Gm45737, Misfa, Tmem86a, Gm45474, Gm37613, Mir6416, ENSMUSG00000108427, Mctp2, AU020206, Mfge8, ENSMUSG00000108387, Hddc3, Tmem135, Gm15413, Ndufc2, Gm18943,
Xrra1, Spcs2, Pgm2l1, ENSMUSG00000099137, Or51r1, Or52i2, Taf10, Mrpl17, Nlrp10, Lyve1, Gm15500, Gm45153, Lcmt1, Xpo6, Sgf29, 2510046G10Rik, Bola2, Bckdk, Fus, Gm35147, Dock1, Glrx3, Cfap46, Gm16201, ENSMUSG00000085354,
Spef1l, Ifitm2, Gm45717, Ptdss2, Mir210, Tollip, Ppfia1, Ccnd1, Zfp958, ENSMUSG00000109291, Gm16350, Ckap2, Gpat4, ENSMUSG00000103925, Pofut3, ENSMUSG00000109880, Ppp1r3b, Gm45469, Tlr3, Gm45542, Snx25, Gm15634, ENSMUSG00000110157, Gm20422, Sugp1,
Mau2, Mir7066, Niban3, Mir6769b, Zfp709, Prdx2, Thsd8, Heatr3, ENSMUSG00000055968, Mir7071, Rpgrip1l, Fto, Mt1, Gm15889, Cpne2, Slc38a7, Tppp3, Pdf, Cog8, Nip7, Nqo1, Dhodh, Cdyl2, Gcsh, Dnaaf1,
Hsdl1, Clmb, Fbxo31, Aprt, Cdk10, Gm10715, Fut4, Gm24455, Gm24299, Zfp846, Pde4a, Mir199a-1, Angptl8, Pigyl, Anln, Gm27163, Tmem218, Or8g37, Nectin1, Abcg4, Bcl9l, Ift46, Mpzl2, Mir7086, Il10ra,
Fdx1, ENSMUSG00000099213, Ube2q2, Snupn, Fam219b, ENSMUSG00000097445, ENSMUSG00000088743, Ints14, Ccnb2, Ccpg1, Pierce2, Pigb, Pigbos1, Gm47795, Fbxo9, Mto1, Gm17324, Me1, Gm23707, Tbc1d2b, ENSMUSG00000065346, Atr, 1700065D16Rik, Nck1, Dnajc13,
ENSMUSG00000100346, Atp2c1, Alas1, Gm33564, Gm31410, Ctdspl, Gm2415, Gm16295, Plcd1, Rpl14, Ano10, Gm17020, Ccr3, AA414768, Jade3, Araf, Xiap, Ints6l, Naa10, Hcfc1, Gm8522, Mtcp1, Brcc3, Cmc4, Klhl15,
Rtl5, ENSMUSG00000099287, Btk, Nxf2, Zmat1, Fam199x, ENSMUSG00000082423, Ubqln2, Syap1, Gemin8, Mrpl15, ENSMUSG00000097797, Gm29520, Snhg6, Gm38319, Eloc, D030040B21Rik, Imp4, Vma22, Cnnm3, Cracdl, Map4k4, Gm23126, Gm28323, Inpp1,
Akap19, Casp8, Bmpr2, Eef1b2, Ndufs1, Ccnyl1, 2810408I11Rik, Rpe, Fn1, Farsb, Gm29125, Usp40, Gm15370, Gm15369, St8sia4, 1810006J02Rik, Ccnt2, 2900009J06Rik, Cxcr4, ENSMUSG00000086706, Cyb5r1, Mgat4e, ENSMUSG00000077846, Tmem9, Camsap2,
Gm24086, ENSMUSG00000097448, Gm5833, Rnf2, ENSMUSG00000103238, Gm46246, Abl2, Sec16b, Tnn, Mrps14, Pigc, Gm38304, Gorab, Slc19a2, ENSMUSG00000103383, Aldh9a1, ENSMUSG00000094668, Vsig8, Gm7871, ENSMUSG00000103367, Lin9, 1700047M11Rik, Aida, Brox, Iars2,
Gm37785, Rrp15, ENSMUSG00000097784, Batf3, Ints7, Dtl, Slc30a1, Sertad4, Gm15867, A330023F24Rik, Akap12, Gm26674, ENSMUSG00000101621, Gm15568, Gm48697, Plagl1, Gm48483, Gm33056, Gm15271, Dse, Mfsd4b3-ps, Gm20597, Fam184a, P4ha1, ENSMUSG00000077090,
ENSMUSG00000112058, Gm28447, Reep3, 4930543I11Rik, Gm7594, Gstt2, Col18a1, 2610008E11Rik, Shc2, Gm47163, Abca7, Tcf3, Rexo1, Mknk2, Map2k2, Tektip1, Abtb3, Gm18391, Zc3h11d, Gm36283, Csrp2, Krr1, Zfc3h1, Frs2, Lyz1,
Slc35e3, Llph, Gm48410, Mon2, Gm47862, Avil, Mbd6, ENSMUSG00000092593, Stac3, Atp5f1b, Spryd4, Timeless, Gm31793, Eif4enif1, Selenom, Tcn2, Zmat5, Uqcr10, Nipsnap1, Dbnl, Gck, Nudcd3, A730071L15Rik, Gm22123, Nacad,
Cnrip1, Cep68, Gm22807, ENSMUSG00000082157, ENSMUSG00000092626, ENSMUSG00000088010, Ccng1, Slu7, Adra1b, Rnf145, Ebf1, Gm37695, Mgat4b, Rad50, P4ha2, Csf2, Galnt10, Faxdc2, ENSMUSG00000080912, Akap10, Snord118, Rnf227, Kdm6b, Slc2a4, Clec10a,
Spag7, Zfp3, Pimreg, Tax1bp3, Emc6, Srr, Smg6, Mir22, Nek8, Mir7653, ENSMUSG00000085941, AA465934, Mmp28, Ccl9, Ddx52, Brip1os, Gm26439, ENSMUSG00000098641, ENSMUSG00000104896, ENSMUSG00000098925, ENSMUSG00000105115, Gm11505, Dynll2, Dlx4, ENSMUSG00000087117,
Gm11573, Gm11594, Cisd3, Cacnb1, Gm11629, Krtap2-4, Krt13, Ezh1, Vps25, Brca1, Arl4d, Ccdc43, Arf2, Itgb3, Limd2, ENSMUSG00000075480, Ftsj3, Psmc5, Cep112, Gm11696, Abca8a, Abca6, Dnai2, Mif4gd, Tmem94,
Gm11745, Cant1, ENSMUSG00000085636, Slc38a10, Hgs, Arl16, Alyref, Anapc11, Npb, Pycr1, Narf, Qtgal, Rdh14, Gm48606, Lpin1, Slc66a3, Gm25821, Iah1, Kidins220, Gm25408, Hdac9, Arl4aos, Gm17056, Eapp, Baz1a,
Gm20403, Sec23a, Mis18bp1, Lrr1, Pole2, Gm47545, Nemf, Hspa2, 4930426I24Rik, ENSMUSG00000112545, ENSMUSG00000097729, Gm47748, Riox1, Gm26571, Pnma1, Zc2hc1c, Cipc, Eml5, Gm10432, Atxn3, Itpk1, Traf3, Zfyve21, Xrcc3, Tex22,
ENSMUSG00000104422, ENSMUSG00000106601, ENSMUSG00000106599, Net1, B3galnt2, Ggps1, Zscan12, ENSMUSG00000105238, H2bc15, H2bc22, H2ac22, Gm11292, H4c9, H3c8, H2bc4, H2ac6, ENSMUSG00000104997, Scgn, Psmg4, Cdyl, Fars2, Lyrm4, Gm48056, Eef1e1, Nedd9,
Gm48570, Cd83, Dtnbp1, Cap2, ENSMUSG00000114752, Rpl17-ps6, Gm32834, Nfil3, Golm1, Gm47424, Slc35d2, Cdk20, ENSMUSG00000113696, Zfp759, Ndufs6, Rps23, Zbed3, Iqgap2, Gm48133, Gfm2, Nsa2, ENSMUSG00000104214, Gm54655, Depdc1b, ENSMUSG00000090358,
Map3k1, ENSMUSG00000085204, Gm48876, Slc38a9, Gm47464, Nnt, ENSMUSG00000116207, Thrb, Chchd1, ENSMUSG00000097577, ENSMUSG00000098609, Dennd6a, Arhgef3, Tkt, Capn7, Tmem273, Ear-ps10, ENSMUSG00000086124, Gmfb, Supt16, ENSMUSG00000097533, Mettl3, ENSMUSG00000115767, ENSMUSG00000040840, Thtpa,
Gm8894, ENSMUSG00000114948, Nuggc, Fbxl3, Gpr180, Ubac2, Gpr18, ENSMUSG00000115652, Pcca, Tmtc4, Selenop, Gm49093, Nadk2, ENSMUSG00000088803, Mir7212, Ank, Rida, Pop1, Gm34150, Eny2, Nudcd1, Gm15943, Adcy8, Tg, Ago2,
Naprt, ENSMUSG00000115946, Tonsl, Lrrc24, Gm22107, Ncf4, Sh3bp1, Gm49510, Fam227a, Cby1, Gtpbp1, Gm49406, Zc3h7b, ENSMUSG00000075511, Ttll1, Parvb, Rtl6, Gm49539, C230037L18Rik, Cpne8, Gxylt1, Tmbim6, ENSMUSG00000100084, Atf7, Hmox2,
Gm49517, Ube2v2, Pkp2, Zdhhc8, Cyp2ab1, Igf2bp2, Gm5809, Gm15651, Gm26569, Pigx, Cep19, Cd86, Iqcb1, Arhgap31, Gm15638, Gm29686, ENSMUSG00000094020, Gm37458, Ftdc1, 1700022E09Rik, Arl13b, Chmp2b, Rbm11, Gm30790, Gm49604,
Adamts5, ENSMUSG00000097139, Cbr3, ENSMUSG00000099384, Wtap, Zfp40, Gm53023, Pkmyt1, Pkd1, Noxo1, Gfer, Gm50022, Jpt2, Ift140, Cramp1, Chtf18, Rpusd1, Antkmt, Stub1, Pgap6, Mrpl28, Gm49803, BC004004, Gm26885, ENSMUSG00000086534,
Gm50019, Gm50244, Rsph1, Angptl4, Cd320, H2-DMa, Tap2, Gm20496, H2-Eb2, H2-Ea, Agpat1, C2, Gm20547, Cchcr1, Tcf19, Vars2, H2-T23, ENSMUSG00000092457, ENSMUSG00000092265, Or12d12, Polh, Xpo5, Cul9, Rrp36, Bicral,
AI661453, Cimip3, Gm20517, Bysl, Med20, Adgre4, Zfp959, Fut4-ps1, Spast, Cebpzos, Pkdcc, Ppp1r21, Gm34804, Arhgap12, Gm29992, Gm50097, Slc39a6, Brd8, Kif20a, Eif3j2, ENSMUSG00000093208, Ccdc112, Iigp1, Slc6a7, Bvht,
Gm50354, Gm50353, Ptpn2, Me2, Cfap53, Dym, ENSMUSG00000118294, Zfp236, Gm50416, Ovol1, ENSMUSG00000117861, Plcb3, Spindoc, ENSMUSG00000099923, Plaat5, Mir6992, Uqcc3, Mir6993, Dagla, Lrrc10b, Ddb1, Tkfc, Vps37c, Ms4a4a, Ms4a6b,
Gm38275, Gm50130, A930007I19Rik, Ric1, Prkg1, ENSMUSG00000080678, Gm50239, Ifit1, Ifit1bl2, Pcgf5, Rrp12, Pgam1, Mms19, Ubtd1, Elovl3, 2310034G01Rik, Gsto2, Gm16298, Acsl5, Habp2, Rab11fip2, ENSMUSG00000091378, Eif3a, Zfp950, Nmt2,
Nudt5, Cdc123, ENSMUSG00000103570, Cacnb2, Gm37437, Il36a, ENSMUSG00000092845, Tprn, Gm23969, Slc2a6, Olfm1, Gtf3c5, LOC139307843, Dpm2, Slc2a8, Garnl3, Mapkap1, Gapvd1, Gm13584, ENSMUSG00000085201, Rbm43, Gm13551, Ly75, Nfe2l2, E030042O20Rik,
Zfp385b, Cwc22, ENSMUSG00000081801, ENSMUSG00000080873, Mtch2, ENSMUSG00000087018, ENSMUSG00000085417, ENSMUSG00000085110, Slc1a2, Ehf, Elp4, Immp1l, ENSMUSG00000087910, ENSMUSG00000099470, Gchfr, Mapkbp1, Cdan1, Map1a, Wdr76, Ctdspl2, Mageb3, Gatm, Myef2, Eid1, Nphp1,
Anapc1, Zc3h6, Vps16, Pced1a, Plcb1, Gm14210, Ankef1, Ralgapa2, Tbc1d20, ENSMUSG00000093306, Asxl1, 2500004C02Rik, Pxmp4, Rbm39, Sack1d, Top1, Tox2, ENSMUSG00000088926, ENSMUSG00000085914, Gm20431, Peds1, Ripor3, Gm14236, Rae1, Gm14325,
Mir124a-3, Tcea2, Fabp5, Fabp9, Gm37389, Sirpb1b, Dnajc5b, ENSMUSG00000082766, Cp, Tnfsf10, Mannr, Ttc14, Dcun1d1, Zfp267, Anxa5, 1810062G17Rik, Mir7009, Bbs12, Pgrmc2, Gm37854, Gm37199, ENSMUSG00000104166, Gm37526, ENSMUSG00000088570, Miso1,
Mlf1, Gfm1, Trim59, Ctso, Asic5, Sh3d19, Gm37855, Pmf1, Mir7011, Sema4a, Gm37584, Gon4l, Trim46, Cks1b, Snapin, Tnfaip8l2, Ciart, ENSMUSG00000095701, Pex11b, Gm42957, Gja5, Gm18982, Tent5c, Slc22a15, Magi3,
Slc16a1, Rhoc, ENSMUSG00000074344, Gstm6, Gstm2, Gnai3, Cyb561d1, Gm42664, Gm42928, Gm42970, Ppa2, Gm43254, Tet2, Gm42567, Clca2, Znhit6, Msh4, Wls, ENSMUSG00000085558, Cfap418, ENSMUSG00000106355, Ndufaf6, Cdh17, Mob3b, Gm12366,
Tln1, Creb3, Fbxo10, Anp32b, Nipsnap3b, ENSMUSG00000086267, Pakap, Hsdl2, Tnfsf8, C630043F03Rik, ENSMUSG00000081784, Slc35d1, Oma1, Mir761, Faf1, Mknk1, Ipp, Ptch2, Eri3, Elovl1, Zfp691, P3h1, Ybx1, Gm37817, Foxj3,
Frg2f1, Nfyc, Ppie, ENSMUSG00000082062, ENSMUSG00000094403, Tmem35b, Khdrbs1, Snora73a, Snhg3, Rpa2, Pigv, ENSMUSG00000085009, Cep85, Cnksr1, Mtfr1l, Man1c1, Nipal3, Pink1, ENSMUSG00000098364, Aldh4a1, Gm13074, Tnfrsf8, Fbxo44, Exosc10, Tprg1l,
Pex10, Acap3, Pusl1, Ube2j2, Cdk6, Abcb1a, Tmem243, Fam185a, Ccdc146, ENSMUSG00000088359, Gm43566, Fastk, Tmub1, ENSMUSG00000105858, Agap3, ENSMUSG00000104190, Actr3b, ENSMUSG00000085099, AI839979, Ppp1cb, Ctbp1, Gm43458, Lrpap1, Bod1l, Gm42983,
Lap3, Atp8a1, Gm5108, Nipal1, Gm42732, Fip1l1, Gm42803, Kdr, Tmem165, Clock, Gm34648, U90926, ENSMUSG00000060183, Gm2673, Sowahb, Gm43147, Lrrc8d, Gm43592, Mtf2, ENSMUSG00000106028, Gm43759, Ssh1, Kctd10, Ube3b, Fam222a,
Rnf10, Srsf9, Gm30657, Tbx3, Ddx54, Rita1, Trafd1, Gm42020, Ccdc62, Ddx55, Atp6v0a2, Sumf2, Nupr2, ENSMUSG00000080473, Muc17, Srrt, ENSMUSG00000105408, Gm36266, Cnpy4, Taf6, Mad1l1, Gna12, Zfp316, Gm43563, 1700018F24Rik,
Gtf3a, B3glct, 4930528H21Rik, Cped1, Copg2, ENSMUSG00000085321, Bpgm, Nup205, Mtpn, Klrg2, Zfp786, Pals2, Hoxa9, Prr15, 9130019P16Rik, Vmn1r4, Ndnf, Fabp1, Krcc1, Mir8112, Kcmf1, Dnah6, Mthfd2, Cd207, Zfp638,
C87436, Gm44187, Prickle2, Lrig1, Kbtbd8, ENSMUSG00000085413, Gm22591, Setd5, Gt(ROSA)26Sor, Tada3, Arpc4, Gm43964, Gm43912, Atp2b2, Atp6v1e1, M6pr, Slc2a3, Phb2, Emg1, Gm44000, Cd69, Klrd1, Bcl2l14, Gpr19, 2810454H06Rik,
Gm44238, Gm19434, Bcat1, Lmntd1, Gm17216, Gm29708, Gm20553, Pira13, Gm45069, Trim28, Mzf1, Ppp5c, ENSMUSG00000108807, Rtn2, Clptm1, Nectin2, Arhgef1, Atp1a3, Ccer2, Gm44702, Zfp27, Mir7668, Zfp383, Zfp260, Plekhf1,
AI987944, Gm17102, Zfp141, ENSMUSG00000108783, Med25, Cd37, Gys1, Ruvbl2, Bcat2, Saal1, Tubgcp5, Mphosph10, Mcee, Chsy1, Gm10974, Lysmd4, 1700112J16Rik, 4833412C05Rik, Pex11a, Wdr93, Gm44974, Anpep, Iqgap1, Wdr73, Platr32,
Tm6sf1, Gm45014, Mesd, Gm49493, Gm22177, Prss23, Gm44860, Ccdc89, Ccdc90b, Dgat2, ENSMUSG00000053360, Rnf169, Lipt2, Ucp2, Coa4, P2ry2, Folr2, Trim6, Cavin3, Gm45667, Gm45515, Eif4g2, Far1, Gm23229, Polr3e,
Gm44663, Sh2b1, Gm25579, Il27, Sephs2, Gm44729, Phkg2, Gm28198, Ctf1, Rgs10, Gm44672, Oat, Mtg1, Zfp941, Slc25a22, Chid1, Stxbp2, Evi5l, ENSMUSG00000108941, 4833411C07Rik, Ankrd10, Mir7238, Tubgcp3, ENSMUSG00000091443, Mcph1,
Agpat5, 6820431F20Rik, Defb52, Tacc1, ENSMUSG00000110127, Ash2l, 2310008N11Rik, Gm45267, Gm35021, Prag1, Gm38414, Fbxo8, Cep44, ENSMUSG00000109930, Ints10, Armc6, Sugp2, Gm45546, Lsm4, Iqcn, Mast3, Rpl18a, Abhd8, Gtpbp3, Unc13a,
Rab8a, Gm16091, Ap1m1, Gm45602, Inpp4b, Ndufb7, Adgre5, Adgrl1, Farsa, ENSMUSG00000062704, Tent4b, Rbl2, Arl2bp, Ciapin1, Coq9, Polr2c, Tk2, Fhod1, Slc9a5, Pkd1l3, Mon1b, Klhdc4, ENSMUSG00000077421, Piezo1, Acsf3,
Gm39271, Chmp1a, Spata33, Irf2bp2, Gm11168, Gm10719, Mmp1b, Mmp1a, Fbxl12os, Gm48069, Mir1946b, Spc24, Eepd1, Slc37a2, Gm48081, Kmt2a, ENSMUSG00000032048, Gm37842, Scamp2, Pml, ENSMUSG00000111180, Mir5133, Gm22145, Gm37663, Rfx7,
4930509E16Rik, Gm48677, Gm47430, Col12a1, Syncrip, Gm26082, Mthfs, 4930524O08Rik, Tfdp2, ENSMUSG00000101615, Dbr1, Gm47427, Acy1, Pcbp4, Gm28959, Rad54l2, 6430571L13Rik, Rnf123, 4930447F24Rik, Ndufaf3, ENSMUSG00000103103, Ccdc51, Tma7, Ccrl2, Rp31-ps19,
ENSMUSG00000098127, Gm39460, Gm47092, Limd1, Otud5, Suv39h1, ENSMUSG00000088211, Akap17b, Lamp2, Aifm1, Mtmr1, Tafazzin, Dnase1l1, Gdi1, ENSMUSG00000088278, Pcyt1b, Pja1, Igbp1, Hdac8, Ftx, Rlim, Trmt2b, Rpl36a, Prps1, ENSMUSG00000081463,
Gm8202, Kdm5c, Tspyl2, Zrsr2, Bmx, Asb11, Ddx3y, Xkr4, Gm15818, Gm37702, Ncoa2, Paqr8, 6720483E21Rik, Gm37580, Ptpn18, Rev1, Nck2, Gm17767, Asnsd1, Gm28551, Asdurf, Gm18829, Gm13754, Atic, ENSMUSG00000094655,
Smarcal1, Acsl3, Utp14b, Serpine2, Spata3, Psmd1, Gm37914, Nppc, Scarna6, Ilkap, 4930440C22Rik, ENSMUSG00000089169, Tnfrsf11a, Nifk, Cfap221, Steap3, Insig2, Gm37174, Actr3, Rab3gap1, Mcm6, Gm28857, Gm29105, Gm28556, Nek7,
Gm18553, Cdc73, Gm28960, Rgsl1, Gm5532, Pou2f1, Uhmk1, 4930500M09Rik, Alyref2, ENSMUSG00000091993, Pex19, Ifi206, Gm15423, Gm37463, Gm37306, Gm38300, Smyd3, Tfb2m, Cnst, ENSMUSG00000055676, ENSMUSG00000085563, Disp1, Gm37986, 4930488B22Rik, Gm37168,
1700034H15Rik, ENSMUSG00000100872, Gm16897, Mir29b-2, ENSMUSG00000099208, Rgs17, Ust, Gm48843, Gm48845, Gm33728, Epb41l2, Ptprk, Nt5dc1, Gm17779, Gm48486, Rpf2, Gtf3c6, ENSMUSG00000065870, Snord3a, ENSMUSG00000085666, Gm35154, Gm26257, Asf1a, Vsir, Gm47594,
Ctnna3, Egr2, Cabcoco1, Cdk1, Rab36, Gm46234, Gstt3, Gm20441, Pcbp3, ENSMUSG00000084496, Cdc34, Apc2, Sf3a2, Plekhj1, Slc39a3, Polr3b, ENSMUSG00000097309, Fhl4, Tmem263, Spic, Gm48126, Mir7211, Plxnc1, Rlig1, Cnot2,
ENSMUSG00000112029, Cand1, Gm47582, Gm30539, Pip4k2c, Cnpy2, Sf3a1, Ccdc157, Ascc2, Zmiz2, Tns3, Pno1, Dnaaf10, Etaa1, ENSMUSG00000086468, Gm12022, Gm12036, Usp34, Ahsa2, 1700030C12Rik, Gm47279, Ppp4r3b, ENSMUSG00000086725, Cfap36, ENSMUSG00000087474,
Rhbdf1, Hbq1a, Il12b, Gm16170, Gm12187, Zfp62, Mir6919, Hnrnpab, Gm24198, Lyrm7, ENSMUSG00000082180, Atox1, 2810021J22Rik, Btnl10, Wnt9a, Snap47, Jmjd4, Or2b11, Llgl1, Mief2, Mir5100, Tnfrsf13b, Myh1, ENSMUSG00000085479, Cyb5d1,
Naa38, Sox15, Tnfsf13, Slc35g3, Mgl2, Spns3, Trpv3, Mettl16, Gm22733, Lgals9, Rasl10b, Heatr6, Tspoap1, Pctp, Ankrd40cl, Luc7l3, Lrrc59, Col1a1, Hoxb4, Mrpl10, Lrrc46, Tbx21, Arhgap23, Epop, Gm11631,
Zpbp2, Thra, Igfbp4, Krtap1-5, Klhl10, Nt5c3b, Dnajc7, Kat2a, Kcnh4, Ghdc, Stat5a, Retreg3, Tubg1, ENSMUSG00000092762, Coa3, Rdm1, ENSMUSG00000065944, Mpp2, Hrob, Kansl1, ENSMUSG00000082706, Tlk2, Gm11640, Cog1, Fads6,
Slc25a19, Exoc7, Prpsap1, Cygb, Engase, Card14, Mir1932, Chmp6, ENSMUSG00000093264, ENSMUSG00000086929, Gm48210, Itsn2, Gm3625, Trib2, ENSMUSG00000097580, ENSMUSG00000113093, ENSMUSG00000113774, Sh3yl1, Acp1, Gm48100, 5430401H09Rik, Gm18726, Ap4s1, Mbip, Fkbp3,
ENSMUSG00000113228, 9330151L19Rik, Gm49383, ENSMUSG00000113302, Jkamp, L3hypdh, Mthfd1, Gm47525, ENSMUSG00000112096, Rdh11, Ttc9, Map3k9, ENSMUSG00000113303, Pcnx1, Gm3791, ENSMUSG00000113052, Gm47447, Mlh3, Batf, Vash1, Noxred1, Sptlc2, Slirp, ENSMUSG00000079036, Zc3h14,
ENSMUSG00000113102, 3300002A11Rik, Foxn3, Cyp46a1, ENSMUSG00000113478, Rcor1, ENSMUSG00000114110, Tnfaip2, Gm15995, ENSMUSG00000097476, Brf1, 9230104M06Rik, Ighv8-13, Gm47813, ENSMUSG00000113290, ENSMUSG00000113432, Yae1d1, H2ac15, ENSMUSG00000105580, H3c11, Gm11290, Hfe, Dusp22, Gm6093, Gm47916,
Gm47711, Riok1, Mak, Rnf182, Gm33195, ENSMUSG00000113458, ENSMUSG00000113492, ENSMUSG00000113553, ENSMUSG00000114681, Rnf144b, Susd3, Fbxw17, Nsd1, Gm47816, Pdlim7, Pcbd2, Fbxl21, Hnrnpa0, Mir6369, Rslcan18, Tent4a, Lrrc14b, Zfp825, Gm49763, Gm47469,
ENSMUSG00000086743, Rhobtb3, Rasa1, ENSMUSG00000089940, Vcan, Tmem167, Xrcc4, Msh3, Dhfr, F2rl1, Gm48881, Fcho2, Pik3r1, Nln, Ndufs4, Gng2, Vdac2, Rps24, Pde12, ENSMUSG00000096052, Mir7672, ENSMUSG00000093034, Actr8, Itih1, ENSMUSG00000115120,
Gm37257, Gm49120, Tep1, Gm26782, Or10g1b, Dhrs4, Zmym5, Sap18, Mir3077, Ska3, Mrpl57, Zdhhc20, Ebpl, Zfp395, ENSMUSG00000114697, Pdlim2, Gm49417, Ppp3cc, Gm16549, Esd, Slc25a30, Mtrf1, ENSMUSG00000093684, Dach1, Bora

Transcription factor: Jun (Jun proto-oncogene, AP-1 transcription factor subunit)
